postaxial acrofacial dysostosis
Drosophila melanogaster, Alliance of Genome Resources disease annotations

A syndrome characterized by severe micrognathia, cleft lip and/or palate, hypoplasia or aplasia of the postaxial elements of the limbs, coloboma of the eyelids, cup-shaped ears, and supernumerary nipples that has material basis in homozygous or compound heterozygous mutation in DHODH on 16q22.2.

Identifier: DOID:0111259
Synonyms: acrofacial dysostosis, Genee-Wiedmann type; DHODH-RELATED CONDITION; Genee-Wiedemann acrofacial dysostosis; Genee-Wiedemann syndrome; mandibulfacial dysostosis with postaxial limb anomalies; Miller syndrome
Parent terms: is a autosomal recessive disease; is a syndrome; is a Micrognathism; is a Congenital Limb Deformities; is a Multiple Abnormalities; is a Mandibulofacial Dysostosis
Evidence codes: IEA electronic annotation

Associated genes (1):
- Dhod (Dihydroorotate dehydrogenase): implicated via orthology, IEA based on DHODH (Hsa)
